Relations of Homo sapiens MROH7-TTC4 in curated interaction databases, through Pathway Commons

MROH7-TTC4 interacts with TRIM25 (BioGRID) [PMID 29117863].